# ceramide cholinephosphotransferase activity

Organism: Caenorhabditis elegans
Source: Gene Ontology annotations
Aspect: molecular function
Evidence codes: IBA biological aspect of ancestor; ISS sequence or structural similarity

Catalysis of the reaction: CDP-choline + ceramide = CMP + H+ + sphingomyelin.

Genes annotated directly (5):
- F53B1.2 (Sphingomyelin synthase-related 1): enables, IBA
- sms-1 (Phosphatidylcholine:ceramide cholinephosphotransferase 1): enables, IBA; ISS PMID:14685263
- sms-2 (Phosphatidylcholine:ceramide cholinephosphotransferase 2): enables, IBA; ISS PMID:14685263
- sms-3 (Putative phosphatidylcholine:ceramide cholinephosphotransferase 3;Sphingomyelin synthase-like domain-containing protein): enables, IBA; ISS PMID:14685263
- sms-5 (Sphingomyelin synthase-related 2): enables, IBA

Identifier: GO:0047493
Parent terms: is a phosphotransferase activity, for other substituted phosphate groups
